tetrahydrofolylpolyglutamate synthase activity
Xenopus laevis, Gene Ontology annotations

Catalysis of the reaction: ATP + tetrahydrofolyl-(Glu)(n) + L-glutamate = ADP + phosphate + tetrahydrofolyl-(Glu)(n+1).

Identifier: GO:0004326
Synonyms: folylpolyglutamate synthase activity
Parent terms: is a acid-amino acid ligase activity
Aspect: molecular function
Evidence codes: IEA electronic annotation

Genes annotated directly (1):
- fpgs.S (folylpolyglutamate synthase S homeolog): enables, IEA
